Transcription factor: GLIS2 (GLIS family zinc finger 2)
Species: Homo sapiens
Database: ChEA3 tissue library, colon
Content: genes co-expressed with the factor in samples of this tissue

Co-expressed genes (300):
P3H3, MTSS2, FGFR1, BMERB1, FZD2, PCGF2, DBN1, RUSC2, SYDE1, MEIS3, CTIF, KIFC3, KIRREL1, NLGN2, SLC4A2, FKBP10, WASF1, CD276, CDR2L, ADGRB2, ATN1, ZFTA, KLHL29, PRRX2, SMO,
REEP2, KLC2, AC108463.2, DLG4, TMEM132A, LGALS1, OSMR, VAT1, CHST3, CORO2B, GPR176, CD81, SLC41A1, MYL6B, MRAS, ADAMTS7, GBX2, PDLIM7, LOXL3, NAT14, NYAP1, ANKRD13B, TMEM240, BACE1, TNFRSF12A,
TFAP2A, RGS20, CHST10, GLI2, MLLT1, FAM219A, ENTREP3, EVA1A, MRC2, FOXL1, ITGB5, ATXN10, TMTC1, EFEMP2, GPC1, MARK4, CCDC136, KIF3C, WNT5B, DRAM1, VKORC1, GPX8, UBTD1, LZTS2, GNB3,
LYPD1, PRAF2, RAI1, FJX1, ARHGAP23, PTMS, RTL8C, SYNGR1, SYPL2, TWSG1, CHN1, TSPAN4, PDGFC, ELFN1, WIZ, TCEA2, TUBB, GFRA1, LOXL2, FSTL3, FSCN1, DLGAP4, SPINDOC, EHD2, AP2M1,
COL6A1, MFGE8, EPN2, ZNF205, ANXA5, CAP2, RTL8B, NUMBL, KCTD15, FSTL1, SLC12A4, DNAJC6, GABARAPL1, ETNK2, PCBP4, SAMD14, LARP6, ADAMTS19, MSANTD3-TMEFF1, RP11-100G15.7, CCDC102A, PLOD1, SOBP, RBFOX2, NACAD,
ACTR1A, COCH, PLPP4, PTPRN, CACHD1, KIF7, PEA15, MED27, HS6ST1, AHRR, SLC39A13, ARMC9, DUSP14, SYN1, C1orf198, PHC1P1, TGFB1I1, SPARC, PGBD1, LHFPL6, PLXNA1, SIX1, FBXO10, AHDC1, RP11-989E6.13,
FAM171A2, LCE2A, BCORL1, SOX12, COL12A1, RANGAP1, TENM3, ABCC1, PTPRS, FXR2, CUEDC2, MAP7D1, DEGS1, VAT1L, CAV1, DRP2, CAVIN1, PRNP, LIMCH1, SCRN1, FHL1, NT5DC2, TOX2, PCDH18, FGD1,
SH3GL1, MSANTD3, GALNT18, TUBB6, STX2, ZNF469, CCDC124, DKK3, COL1A1, KCNE5, NSG1, SCN3A, HS3ST3A1, TPM2, SCYL1, LL0XNC01-240C2.1, SHISAL1, SMARCA1, UBE2M, MLLT11, PHLDA3, AGAP3, CD248, ARNT2, CIZ1,
RAB11FIP5, CADM4, STX1A, SUFU, ERCC2, SALL1, TNPO2, BDNF, PVR, LRRC3, KISS1, CNTNAP1, G6PD, WWC2, TUBG2, CHRM2, NR2F1, CLIP3, MPP2, GDI1, IGFBP7, CD44, PAMR1, CORO1C, RTL3,
FAM20C, GGN, ZNF618, SPOCD1, LAYN, DCLK2, PDRG1, C2CD2, BEX3, LPAR3, HOMER3, PALM2AKAP2, CDK2AP1, TMED1, ZNF512B, ARHGEF17, RIPOR1, CHSY3, LDB1, SLC9B2, COLEC10, SAE1, ZBTB47, TMEM200C, B4GALT2,
FNDC4, ZNF629, GRIK5, PELI3, TMEFF1, PRMT1, NCS1, EXTL2, PDLIM4, KLHL5, ASB1, NRXN2, UCN2, LCE2C, GDF1, B3GALNT1, ATP2A1, MAPK8IP1, GNA12, SKI, PTDSS2, YBX3, MAP4K4, LLGL1, ELOVL2,
STC2, CSNK1E, HOXB2, SRF, ENOX1, ZDHHC8, IKBIP, CALU, KRTAP2-1, RAI14, PLAT, DMPK, MTHFD1L, KRT34, MAP4, CAV2, LAMC1, TPST1, BOK, FHOD3, ADAMTS5, BAG2, TCF7L1, HOXD3, KCNF1
